sulfur compound biosynthetic process
Danio rerio, Gene Ontology annotations

The chemical reactions and pathways resulting in the formation of compounds that contain sulfur, such as the amino acids methionine and cysteine or the tripeptide glutathione.

Identifier: GO:0044272
Synonyms: sulfur compound anabolism; sulfur compound biosynthesis; sulfur compound formation; sulfur compound synthesis
Parent terms: is a sulfur compound metabolic process; is a biosynthetic process
Child terms with annotated genes: sulfur amino acid biosynthetic process (4); S-adenosylmethionine biosynthetic process (2); lipoate biosynthetic process (1); coenzyme A biosynthetic process (5); alkanesulfonate biosynthetic process (2); 3'-phosphoadenosine 5'-phosphosulfate biosynthetic process (1); acyl-CoA biosynthetic process (14); leukotriene D4 biosynthetic process (1)
Aspect: biological process
Evidence codes: IEA electronic annotation

Genes annotated directly (1):
- cbsb (cystathionine beta-synthase b): involved in, IEA

Further genes annotated to more specific terms (29):
acaca, acacb, aclya, aclyb, acsl5, acss1, acss2, acss2l, cdo1, csad, cth, dcakd, elovl1b, elovl6, elovl7a, ggt5a, lias, mat2b, mettl16, mthfr, mtrr, pank1a, pank2, pank4, papss2b,
pdha1a, pdha1b, pdhx, ppcdc
